Acute Glaucoma
Homo sapiens, Harmonizome dataset DisGeNET Gene-Disease Associations

Link: https://www.disgenet.org/browser/0/1/0/C0281773
Set type: disease
Association: gene-disease associations curated from genetic association studies
Measurement: genetic association by data aggregation from genome-wide association and other genetic association studies

Genes (10):
- CASP1 (caspase 1)
- CASP8 (caspase 8)
- GABPA (GA binding protein transcription factor subunit alpha)
- IL1B (interleukin 1 beta)
- MAPK8 (mitogen-activated protein kinase 8)
- NFE2L2 (NFE2 like bZIP transcription factor 2)
- NLRP1 (NLR family pyrin domain containing 1)
- NLRP3 (NLR family pyrin domain containing 3)
- PDCD4 (programmed cell death 4)
- TLR4 (toll like receptor 4)
